Organism: Homo sapiens
Source: Gene Ontology annotations
Aspect: molecular function
Evidence codes: EXP inferred from experiment; IBA biological aspect of ancestor; IDA direct assay; IEA electronic annotation; IMP mutant phenotype; ISS sequence or structural similarity; NAS non-traceable author statement; TAS traceable author statement

Genes annotated directly (14):
- SLC9A3 (solute carrier family 9 member A3): enables, IDA PMID:26358773; TAS; IEA; ISS; 1 more
- SLC9A7 (solute carrier family 9 member A7): enables, IDA PMID:11279194; TAS; IEA; IBA
- SLC9C1 (solute carrier family 9 member C1): enables, IEA; IBA
- SLC9A5 (solute carrier family 9 member A5): enables, IDA PMID:10692428; TAS PMID:9933641; TAS; IEA; 1 more
- SLC9B1 (solute carrier family 9 member B1): enables, TAS; IEA
- SLC9A4 (solute carrier family 9 member A4): enables, TAS; IEA; ISS; IBA
- SLC9A6 (solute carrier family 9 member A6): enables, TAS PMID:9507001; TAS; IEA; IBA
- CHP1 (calcineurin like EF-hand protein 1): enables, IEA
- SLC9A2 (solute carrier family 9 member A2): enables, TAS PMID:7683411; TAS; IEA; IBA
- SLC9A9 (solute carrier family 9 member A9): enables, TAS; IEA; IBA
- SLC9C2 (solute carrier family 9 member C2 (putative)): enables, IEA; IBA
- SLC9A8 (solute carrier family 9 member A8): enables, IDA PMID:15522866; TAS; IEA; IBA
- SLC9B2 (solute carrier family 9 member B2): enables, IMP PMID:18000046; EXP PMID:28154142; IMP PMID:28154142; IDA PMID:36177733; 1 more
- SLC9A1 (solute carrier family 9 member A1): enables, IDA PMID:11350981; IDA (part of hyaluronan catabolic process; occurs in membrane raft) PMID:15090545; IDA PMID:24840010; TAS (part of regulation of cardiac muscle cell membrane potential) PMID:24840010; 6 more

Complexes and other annotated entities (4):
- Sodium/proton exchanger complex, NHE1-CHP1 variant: enables, IDA PMID:34108458
- Sodium/proton exchanger complex, NHE1-CHP3 variant: enables, NAS PMID:34108458
- Sodium/proton exchanger complex, NHE3-CHP1 variant: enables, IDA PMID:35613257
- Sodium/proton exchanger complex, NHE1-CHP2 variant: enables, NAS PMID:34108458

Further genes annotated to more specific terms (2):
- SLC38A3 (solute carrier family 38 member 3)
- SLC38A5 (solute carrier family 38 member 5)

GO term: sodium:proton antiporter activity
Enables the transfer of a solute or solutes from one side of a membrane to the other according to the reaction: Na+(out) + H+(in) = Na+(in) + H+(out).
Identifier: GO:0015385
Synonyms: sodium/hydrogen antiporter activity; sodium:hydrogen antiporter activity; sodium:hydrogen exchange activity; sodium:hydrogen exchanger
Parent terms: is a sodium ion transmembrane transporter activity; is a metal cation:proton antiporter activity
Child terms with annotated genes: L-glutamine, sodium:proton antiporter activity (2); L-asparagine, sodium:proton antiporter activity (1); L-histidine, sodium:proton antiporter activity (1); neutral amino acid, sodium:proton antiporter activity (1)
